Organism: Homo sapiens
Source: Harmonizome dataset GO Molecular Function Annotations 2023
Set type: molecular function
Association: gene-molecular function associations from curated gene annotations
Measurement: association by literature curation

Genes (9):
- CYP27C1 (cytochrome P450 family 27 subfamily C member 1)
- RHO (rhodopsin)
- OPN5 (opsin 5)
- OPN3 (opsin 3)
- ADH4 (alcohol dehydrogenase 4 (class II), pi polypeptide)
- OPN4 (opsin 4)
- ALDH1A2 (aldehyde dehydrogenase 1 family member A2)
- CYP2W1 (cytochrome P450 family 2 subfamily W member 1)
- ABCA4 (ATP binding cassette subfamily A member 4)

Set: retinal binding
Interacting selectively and non-covalently with retinal, one of the forms of vitamin A. Retinal plays an important role in the visual process in most vertebrates, combining with opsins to form visual pigments in the retina. (Gene Ontology, GO_0016918)
Link: http://amigo.geneontology.org/amigo/term/GO:0016918
